Phosphodiesterase 11A (PDE11A)
Therapeutic Target Database, literature-reported target

Gene: PDE11A
Synonyms: cAMP and cGMP phosphodiesterase 11A; Dual 3',5'-cyclic-AMP and -GMP phosphodiesterase 11A
Class: Phosphoric diester hydrolase
EC number: EC 3.1.4.35
Function: Catalyzes the hydrolysis of both cAMP and cGMP to 5'-AMP and 5'-GMP, respectively. Plays a role in signal transduction by regulating the intracellular concentration of cyclic nucleotides cAMP and cGMP.

Drugs by highest clinical status
Investigative: BC11-38 (inhibitor)
